protein dimerization activity
Rattus norvegicus, Gene Ontology annotations

The formation of a protein dimer, a macromolecular structure consists of two noncovalently associated identical or nonidentical subunits.

Identifier: GO:0046983
Parent terms: is a protein binding
Child terms with annotated genes: protein homodimerization activity (744); protein heterodimerization activity (348)
Aspect: molecular function
Further genes annotated only to more specific terms: 921
Evidence codes: IDA direct assay; IEA electronic annotation; IPI physical interaction; ISO sequence orthology; ISS sequence or structural similarity

Genes annotated directly (5):
- Ceacam1 (CEA cell adhesion molecule 1): enables, IDA PMID:19948503
- Adcy8 (adenylate cyclase 8): enables, IDA PMID:19158400
- Mcl1 (MCL1 apoptosis regulator, BCL2 family member): enables, IPI with Bok PMID:9356461
- Pkm (pyruvate kinase M1/2): enables, IDA PMID:11687968
- Bok (BCL2 family apoptosis regulator BOK): enables, IPI with Mcl1 PMID:9356461

Genes annotated directly: enables, IEA (145):
- Thap12 (THAP domain containing 12)
- Npas1 (neuronal PAS domain protein 1)
- Neurod2 (neuronal differentiation 2)
- Mlxipl (MLX interacting protein-like)
- Neurog3 (neurogenin 3)
- Fbxw11 (F-box and WD repeat domain containing 11)
- Heyl (hes-related family bHLH transcription factor with YRPW motif-like)
- Tfe3 (transcription factor binding to IGHM enhancer 3)
- Srebf1 (sterol regulatory element binding transcription factor 1)
- Mxd1 (max dimerization protein 1)
- Ascl1 (achaete-scute family bHLH transcription factor 1)
- Ahrr (aryl-hydrocarbon receptor repressor)
- Tcf24 (transcription factor 24)
- Mesp2 (mesoderm posterior bHLH transcription factor 2)
- Bhlha15 (basic helix-loop-helix family, member a15)
- Id3 (inhibitor of DNA binding 3)
- Rilp (Rab interacting lysosomal protein)
- E2f3 (E2F transcription factor 3)
- Nhlh1 (nescient helix loop helix 1)
- Bmal2 (basic helix-loop-helix ARNT like 2)
- E2f6 (E2F transcription factor 6)
- Ano5 (anoctamin 5)
- Tcfl5 (transcription factor like 5)
- Sohlh1 (spermatogenesis and oogenesis specific basic helix-loop-helix 1)
- Polr1c (RNA polymerase I and III subunit C)
- Helt (helt bHLH transcription factor)
- Ascl5 (achaete-scute family bHLH transcription factor 5)
- Mlxip (MLX interacting protein)
- Mef2b (myocyte enhancer factor 2B)
- Epas1 (endothelial PAS domain protein 1)
- Olig3 (oligodendrocyte transcription factor 3)
- Neurog2 (neurogenin 2)
- Nhlh2 (nescient helix loop helix 2)
- Atoh8 (atonal bHLH transcription factor 8)
- Mef2c (myocyte enhancer factor 2C)
- Twist1 (twist family bHLH transcription factor 1)
- Bhlhe22 (basic helix-loop-helix family, member e22)
- Lyl1 (LYL1, basic helix-loop-helix family member)
- Meiosin (meiosis initiator)
- Bhlhe41 (basic helix-loop-helix family, member e41)
- Mnt (MAX network transcriptional repressor)
- Arnt (aryl hydrocarbon receptor nuclear translocator)
- Ahr (aryl hydrocarbon receptor)
- E2f2 (E2F transcription factor 2)
- Polr1d (RNA polymerase I and III subunit D)
- Hes6 (hes family bHLH transcription factor 6)
- Rilpl1 (Rab interacting lysosomal protein-like 1)
- Npas2 (neuronal PAS domain protein 2)
- Mxi1 (MAX interactor 1, dimerization protein)
- Max (MYC associated transcriptional regulator X)
- Hes2 (hes family bHLH transcription factor 2)
- Ptf1a (pancreas associated transcription factor 1a)
- E2f4 (E2F transcription factor 4)
- Mef2d (myocyte enhancer factor 2D)
- Tal1 (TAL bHLH transcription factor 1, erythroid differentiation factor)
- Ferd3l (Fer3-like bHLH transcription factor)
- Hif1a (hypoxia inducible factor 1 subunit alpha)
- Mxd4 (Max dimerization protein 4)
- Zbed4 (zinc finger, BED-type containing 4)
- E2f1 (E2F transcription factor 1)
- Olig2 (oligodendrocyte transcription factor 2)
- Ncoa2 (nuclear receptor coactivator 2)
- Id2 (inhibitor of DNA binding 2)
- Zbed6 (zinc finger, BED-type containing 6)
- Tal2 (TAL bHLH transcription factor 2)
- Mxd3 (Max dimerization protein 3)
- Hey2 (hes-related family bHLH transcription factor with YRPW motif 2)
- Usf3 (upstream transcription factor family member 3)
- Myog (myogenin)
- Ascl4 (achaete-scute family bHLH transcription factor 4)
- Hif3a (hypoxia inducible factor 3 subunit alpha)
- Ano1 (anoctamin 1)
- Bhlhe40 (basic helix-loop-helix family, member e40)
- Myf5 (myogenic factor 5)
- Atoh7 (atonal bHLH transcription factor 7)
- Olig1 (oligodendrocyte transcription factor 1)
- St13 (ST13, Hsp70 interacting protein)
- Srf (serum response factor)
- Twist2 (twist family bHLH transcription factor 2)
- Sohlh2 (spermatogenesis and oogenesis specific basic helix-loop-helix 2)
- Ascl3 (achaete-scute family bHLH transcription factor 3)
- Neurod6 (neuronal differentiation 6)
- Myod1 (myogenic differentiation 1)
- Npas3 (neuronal PAS domain protein 3)
- Ascl2 (achaete-scute family bHLH transcription factor 2)
- Bhlhe23 (basic helix-loop-helix family, member e23)
- Sim2 (SIM bHLH transcription factor 2)
- Tcf3 (transcription factor 3)
- Srebf2 (sterol regulatory element binding transcription factor 2)
- Figla (folliculogenesis specific bHLH transcription factor)
- Polr2c (RNA polymerase II subunit C)
- Scx (scleraxis bHLH transcription factor)
- Mef2a (myocyte enhancer factor 2a)
- Tfap4 (transcription factor AP-4)
- Hand1 (heart and neural crest derivatives expressed 1)
- Bhlha9 (basic helix-loop-helix family, member a9)
- Atoh1 (atonal bHLH transcription factor 1)
- Hes1 (hes family bHLH transcription factor 1)
- Usf1 (upstream transcription factor 1)
- Zmym1 (zinc finger MYM-type containing 1)
- Neurog1 (neurogenin 1)
- Id1 (inhibitor of DNA binding 1)
- Mesp1 (mesoderm posterior bHLH transcription factor 1)
- Asmt (acetylserotonin O-methyltransferase)
- Neurod1 (neuronal differentiation 1)
- Hand2 (heart and neural crest derivatives expressed 2)
- Mycn (MYCN proto-oncogene, bHLH transcription factor)
- Zfp862 (zinc finger protein 862)
- Btrc (beta-transducin repeat containing E3 ubiquitin protein ligase)
- Tfeb (transcription factor EB)
- Msc (musculin)
- Polr2j (RNA polymerase II subunit J)
- Aifm1 (apoptosis inducing factor, mitochondria associated 1)
- Msgn1 (mesogenin 1)
- Stra8 (stimulated by retinoic acid 8)
- E2f5 (E2F transcription factor 5)
- Usf2 (upstream transcription factor 2, c-fos interacting)
- Tcf12 (transcription factor 12)
- Mycs (myc-like oncogene, s-myc protein)
- Bmal1 (basic helix-loop-helix ARNT like 1)
- Tcf15 (transcription factor 15)
- Rilpl2 (Rab interacting lysosomal protein-like 2)
- Id4 (inhibitor of DNA binding 4)
- Ano7 (anoctamin 7)
- Hes5 (hes family bHLH transcription factor 5)
- Ano6 (anoctamin 6)
- Neurod4 (neuronal differentiation 4)
- Tcf23 (transcription factor 23)
- Arnt2 (aryl hydrocarbon receptor nuclear translocator 2)
- Ano4 (anoctamin 4)
- Clock (clock circadian regulator)
- Myc (MYC proto-oncogene, bHLH transcription factor)
- Tcf4 (transcription factor 4)
- Ncoa1 (nuclear receptor coactivator 1)
- Tfec (transcription factor EC)
- Mga (MAX dimerization protein MGA)
- Mlx (MAX dimerization protein MLX)
- Hey1 (hes-related family bHLH transcription factor with YRPW motif 1)
- Tcf21 (transcription factor 21)
- Hes3 (hes family bHLH transcription factor 3)
- Sim1 (SIM bHLH transcription factor 1)
- Npas4 (neuronal PAS domain protein 4)
- Ano3 (anoctamin 3)
- Mycl (MYCL proto-oncogene, bHLH transcription factor)
- Myf6 (myogenic factor 6)

Genes annotated directly: enables, ISS; ISO (6):
- Gars1 (glycyl-tRNA synthetase 1)
- Grm7 (glutamate metabotropic receptor 7)
- Hsp90ab1 (heat shock protein 90 alpha family class B member 1)
- Nsmce1 (NSE1 component of SMC5/6 complex)
- Stat3 (signal transducer and activator of transcription 3)
- Stat5b (signal transducer and activator of transcription 5B)

Genes annotated directly: enables, IEA; ISO (14):
- Hps1 (HPS1, biogenesis of lysosomal organelles complex 3 subunit 1)
- Ccdc88c (coiled-coil and HOOK domain protein 88C)
- Slc4a11 (solute carrier family 4 member 11)
- Hps4 (HPS4, biogenesis of lysosomal organelles complex 3 subunit 2)
- Ccl11 (C-C motif chemokine ligand 11)
- Hnf1a (HNF1 homeobox A)
- Pdcd6 (programmed cell death 6)
- Il10 (interleukin 10)
- Ano2 (anoctamin 2)
- Nars1 (asparaginyl-tRNA synthetase 1)
- Pdcd6ip (programmed cell death 6 interacting protein)
- Pycard (PYD and CARD domain containing)
- Mitf (melanocyte inducing transcription factor)
- Dsc2 (desmocollin 2)

Genes annotated directly: enables, ISO (12):
- Add1 (adducin 1)
- Add2 (adducin 2)
- Apoe (apolipoprotein E)
- Dsg2 (desmoglein 2)
- Dsg3 (desmoglein 3)
- Epm2a (EPM2A glucan phosphatase, laforin)
- Nsmce3 (NSE3 component of SMC5/6 complex)
- Pef1 (penta-EF hand domain containing 1)
- Ppp3ca (protein phosphatase 3 catalytic subunit alpha)
- Ppp3cb (protein phosphatase 3 catalytic subunit beta)
- Prrx2 (paired related homeobox 2)
- Sp100 (SP100 nuclear body protein)
